L-glutamine, sodium:proton antiporter activity
Canis lupus familiaris, Gene Ontology annotations

Enables the transfer of a solute or solutes from one side of a membrane to the other according to the reaction: H+(in) + L-glutamine(out) + Na+(out) = H+(out) + L-glutamine(in) + Na+(in).

Identifier: GO:0140830
Parent terms: is a L-glutamine transmembrane transporter activity; is a sodium:proton antiporter activity; is a amino acid:monoatomic cation antiporter activity
Aspect: molecular function
Evidence codes: IEA electronic annotation

Genes annotated directly (1):
- SLC38A3 (solute carrier family 38 member 3): enables, IEA
